# protein phosphatase regulator activity

Organism: Xenopus laevis
Source: Gene Ontology annotations
Aspect: molecular function
Evidence codes: IDA direct assay; IEA electronic annotation; IMP mutant phenotype; ISS sequence or structural similarity

Binds to and modulates the activity of a protein phosphatase.

Genes annotated directly (6):
- arpp19.L (cAMP regulated phosphoprotein 19kDa L homeolog): enables, IDA PMID:21164013; IDA PMID:21164014
- arpp19.S (cAMP regulated phosphoprotein 19kDa S homeolog): enables, ISS
- cnep1r1.S (CTD nuclear envelope phosphatase 1 regulatory subunit 1 S homeolog): enables, ISS
- ensa.S (endosulfine alpha S homeolog): enables, IDA PMID:21164013; IDA PMID:21164014
- ppp1r10.S (protein phosphatase 1 regulatory subunit 10 S homeolog): enables, ISS
- ppp2r2d.S (protein phosphatase 2 regulatory subunit B, delta S homeolog): enables, IMP PMID:19696736; IEA; ISS

Genes annotated directly: enables, IEA (23):
ppp1r14b.L, ppp1r14b.S, ppp1r14c.L, ppp1r16a.L, ppp1r3b.L, ppp2r2a.L, ppp2r2a.S, ppp2r2b.L, ppp2r2b.S, ppp2r2c.L, ppp2r2c.S, ppp2r5a.S, ppp2r5b.L, ppp2r5c.L, ppp2r5c.S, ppp2r5e.L, ppp2r5e.S, ppp4r2.L, ppp4r2.S, ppp4r3a.L, ppp4r3a.S, ppp4r3b.L, ppp4r3b.S

Further genes annotated to more specific terms (22):
- cip2a.L (cellular inhibitor of PP2A L homeolog)
- mrtfa.L (myocardin related transcription factor A L homeolog)
- pabir2.L (PABIR family member 2 L homeolog)
- pabir3.L (PABIR family member 3 L homeolog)
- pabir3.S (PABIR family member 3 S homelog)
- phactr1.L (phosphatase and actin regulator 1 L homeolog)
- phactr2.L (phosphatase and actin regulator 2 L homeolog)
- phactr3.L (phosphatase and actin regulator 3 L homeolog)
- phactr3.S (phosphatase and actin regulator 3 S homeolog)
- phactr4.L (phosphatase and actin regulator 4 L homeolog)
- phactr4.S (phosphatase and actin regulator 4 S homeolog)
- ppp1r11.L (protein phosphatase 1 regulatory inhibitor subunit 11 L homeolog)
- ppp1r11.S (protein phosphatase 1 regulatory inhibitor subunit 11 S homeolog)
- ppp1r17.L (protein phosphatase 1 regulatory subunit 17 L homeolog)
- ppp1r1a.L (protein phosphatase 1 regulatory inhibitor subunit 1A L homeolog)
- ppp1r1a.S (protein phosphatase 1 regulatory inhibitor subunit 1A S homeolog)
- ppp1r1b.S (protein phosphatase 1 regulatory inhibitor subunit 1B S homeolog)
- ppp1r1c.L (protein phosphatase 1 regulatory inhibitor subunit 1C L homeolog)
- ppp1r2.L (protein phosphatase 1 regulatory inhibitor subunit 2 L homeolog)
- ppp1r2.S (protein phosphatase 1 regulatory inhibitor subunit 2 S homeolog)
- ppp1r26.L (protein phosphatase 1 regulatory subunit 26 L homeolog)
- ppp1r26.S (protein phosphatase 1 regulatory subunit 26 S homeolog)

Identifier: GO:0019888
Parent terms: is a phosphatase regulator activity
Child terms with annotated genes: protein phosphatase inhibitor activity (20); protein phosphatase activator activity (2)
